Organism: Homo sapiens
Source: Harmonizome dataset Reactome Pathways 2014
Set type: pathway

Genes (41):
- SDC3 (syndecan 3)
- RBP4 (retinol binding protein 4)
- AGRN (agrin)
- GPC5 (glypican 5)
- AKR1C3 (aldo-keto reductase family 1 member C3)
- LRAT (lecithin retinol acyltransferase)
- GPC6 (glypican 6)
- SDC1 (syndecan 1)
- RBP1 (retinol binding protein 1)
- LRP1 (LDL receptor related protein 1)
- APOC2 (apolipoprotein C2)
- LRP10 (LDL receptor related protein 10)
- HSPG2 (heparan sulfate proteoglycan 2)
- BCO1 (beta-carotene oxygenase 1)
- AKR1C4 (aldo-keto reductase family 1 member C4)
- SDC4 (syndecan 4)
- GPC4 (glypican 4)
- BCO2 (beta-carotene oxygenase 2)
- GPC3 (glypican 3)
- RDH11 (retinol dehydrogenase 11)
- LRP2 (LDL receptor related protein 2)
- APOA2 (apolipoprotein A2)
- AKR1B10 (aldo-keto reductase family 1 member B10)
- PNLIP (pancreatic lipase)
- APOA4 (apolipoprotein A4)
- PLB1 (phospholipase B1)
- RBP2 (retinol binding protein 2)
- LPL (lipoprotein lipase)
- APOC3 (apolipoprotein C3)
- GPC1 (glypican 1)
- APOB (apolipoprotein B)
- TTR (transthyretin)
- GPC2 (glypican 2)
- SDC2 (syndecan 2)
- AKR1C1 (aldo-keto reductase family 1 member C1)
- APOA1 (apolipoprotein A1)
- APOE (apolipoprotein E)
- LRP8 (LDL receptor related protein 8)
- CLPS (colipase)
- LRP12 (LDL receptor related protein 12)
- LDLR (low density lipoprotein receptor)

Set: Retinoid metabolism and transport
Link: http://www.reactome.org/PathwayBrowser/#/R-HSA-975634
